Organism: Xenopus laevis
Source: Alliance of Genome Resources disease annotations
Evidence codes: IEA electronic annotation

Associated genes (2):
- gja1.L (gap junction protein alpha 1 L homeolog): implicated via orthology, IEA based on GJA1 (Hsa)
- gja1.S (gap junction protein alpha 1 S homeolog): implicated via orthology, IEA based on GJA1 (Hsa)

Disease: oculodentodigital dysplasia
A syndrome characterized by craniofacial, neurologic, limb and ocular abnormalities.
Identifier: DOID:0060291
Synonyms: oculo-dento-digital dysplasia; oculodentodigital syndrome; Oculo-Dento-Osseous Dysplasia; Oculodentoosseous Dysplasia; ODDD; ODD syndrome
Parent terms: is a syndactyly; is a syndrome; is a Congenital Foot Deformities; is a Eye Abnormalities; is a Craniofacial Abnormalities; is a Tooth Abnormalities
